ACVRL1 (activin A receptor like type 1)
Homo sapiens, KEA3, HIPPIE library

Content: binding partners from HIPPIE

Interacting proteins (23):
ACVR1, TGFB1, XIAP, PEG10, TSC22D1, TGFB3, INHBA, ACVR2A, UBR5, ENG, NR1H2, HSP90AA1, FKBP1A, BAMBI, ITGA5, TGFBR1, TGFBR2, SMAD1, SNX6, LRG1, IGSF1, TGFBRAP1, GDF2
